# cervix carcinoma

Organism: Rattus norvegicus
Source: Alliance of Genome Resources disease annotations
Evidence codes: IEA electronic annotation

A cervical cancer that is located in the cervix uteri or located in the cervical area and that has material basis in abnormally proliferating cells derives from epithelial cells.

Associated genes (19):
- Tap2 (transporter 2, ATP binding cassette subfamily B member): implicated via orthology, IEA based on TAP2 (Hsa)
- H19 (H19 imprinted maternally expressed transcript): marker via orthology, IEA based on H19 (Hsa)
- Tsg101 (tumor susceptibility 101): implicated via orthology, IEA based on TSG101 (Hsa)
- Fgfr3 (fibroblast growth factor receptor 3): implicated via orthology, IEA based on FGFR3 (Hsa)
- Bag1 (BAG cochaperone 1): marker via orthology, IEA based on BAG1 (Hsa)
- Ccnd3 (cyclin D3): marker via orthology, IEA based on CCND3 (Hsa)
- Gstt1 (glutathione S-transferase theta 1): implicated via orthology, IEA based on GSTT1 (Hsa)
- Sparc (secreted protein acidic and cysteine rich): implicated via orthology, IEA based on SPARC (Hsa)
- Bak1 (BCL2-antagonist/killer 1): implicated via orthology, IEA based on BAK1 (Hsa)
- Mgmt (O-6-methylguanine-DNA methyltransferase): implicated via orthology, IEA based on MGMT (Hsa)
- Gstm1 (glutathione S-transferase mu 1): implicated via orthology, IEA based on GSTM1 (Hsa)
- Tk1 (thymidine kinase 1): marker via orthology, IEA based on TK1 (Hsa)
- Cd9 (CD9 molecule): marker via orthology, IEA based on CD9 (Hsa)
- Apex1 (apurinic/apyrimidinic endodeoxyribonuclease 1): implicated via orthology, IEA based on APEX1 (Hsa)
- Ptgs1 (prostaglandin-endoperoxide synthase 1): marker via orthology, IEA based on PTGS1 (Hsa)
- Erap1 (endoplasmic reticulum aminopeptidase 1): implicated via orthology, IEA based on ERAP1 (Hsa)
- Gstm2 (glutathione S-transferase mu 2): implicated via orthology, IEA based on GSTM1 (Hsa)
- Efemp2 (EGF-like fibulin extracellular matrix protein 2): marker via orthology, IEA based on EFEMP2 (Hsa)
- Ptk2 (protein tyrosine kinase 2): marker via orthology, IEA based on PTK2 (Hsa)

Further genes annotated to more specific terms (28):
Adar, Bax, Bax-ps2, Birc2, Brip1, Ccl22, Ccr4, Cd82, Csf1r, Fgf7, Fos, Fosl1, Foxp3, Mir21, Mir31, Pdpn, Smad3, Spink1, Spink1l, Stk11, Tff1, Tfrc, Timp2, Tmbim6, Tnfrsf4,
Tnfsf4, Tp53, Tymp

Identifier: DOID:2893
Synonyms: carcinoma cervix uteri; carcinoma of cervix; carcinoma of the cervix uteri; cervical carcinoma
Parent terms: is a carcinoma; is a cervical cancer
Child terms with annotated genes: cervical adenocarcinoma (6); cervical squamous cell carcinoma (24)
